Set: MP_PALATAL_SHELF_HYPOPLASIA
Species: Mus musculus
Database: MSigDB 2026.2.Mm, Mammalian Phenotype Ontology
Description: decrease in the number of normal cells in normal arrangement in the palatal projections from the inner part of the maxillary processes that fuse to form the secondary palate, typically resulting in decreased size
Exact source: MP:0009883

Members (9):
Bmp7, Ift140, Inpp5e, Msx1, Pbx1, Pdgfc, Ptch1, Sim2, Tmem107
